Organism: Homo sapiens
Source: Rat Genome Database disease ontology annotations
Evidence codes: EXP inferred from experiment

Genes annotated directly (2):
- PLAU (plasminogen activator, urokinase): EXP from CTD PMID:16773802
- PLAT (plasminogen activator, tissue type): EXP from CTD PMID:7939511

Disease: cholesterol embolism
A vascular disease that is characterized by blood vessel obstruction resulting from the release of cholesterol from the inside of blood vessels along the bloodstream.
Identifier: DOID:1461
Synonyms: atheroembolism; cholesterol crystal embolism; cholesterol embolisms; purple toe syndrome; trash foot; warfarin blue toe syndrome
Parent terms: is a vascular disease; is a Fat Embolism
